Gene list: muscle cell differentiation (GO:0042692)
Species: Caenorhabditis elegans
Database: WormEnrichr library GO Biological Process AutoRIF Predicted zscore
Set type: genes predicted for the term from their co-expression with genes already linked to it

Genes (200):
abts-3, acy-1, acy-2, aex-3, agr-1, apt-9, arcp-1, arrd-15, arrd-17, ast-1, B0198.3, bam-2, bbs-8, bug-1, C29H12.6, C35E7.4, cah-2, cal-4, ccb-1, cdk-14, cdka-1, ceh-6, cest-19, che-12, che-2,
cka-2, ckk-1, ckr-2, clip-1, cmk-1, cpna-5, ctbp-1, cutl-26, daf-19, dep-1, DH11.5, dop-5, dyc-1, egl-30, exc-7, exp-2, F07A5.4, F10E7.9, F21C10.3, F25F8.1, F28E10.1, F32B5.7, F33G12.6, F42C5.9, F53C3.5,
F54E4.3, F54G2.1, F57B7.2, flp-27, flp-9, fmil-1, frm-3, gar-2, gbb-2, glc-3, glr-1, glr-5, gogo-1, gpa-7, gpr-158, H01G02.3, H10E21.5, inpp-1, inx-1, jip-1, jnk-1, jph-1, K05F1.6, K09F5.6, kcnl-1,
kin-29, kvs-2, lad-2, ldb-1, lgc-39, lgc-4, lge-1, lin-11, lntl-1, M03C11.1, madd-2, madd-4, mapk-15, marc-5, max-1, mec-2, mfsd-6, mpz-1, ncam-1, ncx-4, nep-21, nhr-1, nlr-1, npr-18, npr-2,
nrx-1, nssp-60, nssp-70, pag-3, pde-1, pde-4, pdf-1, pdl-1, pghm-1, pitp-1, plc-1, plx-2, prhg-1, ptl-1, ptp-1, ptp-3, ptr-5, qui-1, R05G6.10, rbf-1, rgs-1, rgs-3, rgs-6, rhgf-1, rig-3,
sad-1, sbt-1, seb-3, shk-1, shw-1, sipa-1, slo-1, snn-1, snt-4, sol-1, sphr-1, sre-23, srsy-2, ssr-2, stn-1, sto-2, sto-6, sue-1, syd-1, syd-9, syg-1, T12A7.2, T13H5.1, T28D6.4, tag-180,
tbc-16, trk-1, tsp-7, ttx-1, twk-17, twk-43, tyra-3, unc-1, unc-10, unc-103, unc-104, unc-115, unc-13, unc-14, unc-18, unc-2, unc-25, unc-3, unc-30, unc-36, unc-41, unc-43, unc-47, unc-58, unc-6,
unc-7, unc-73, unc-77, unc-79, unc-80, unc-86, unc-9, vab-3, VM106R.1, W03G11.4, W05H12.1, Y106G6G.2, Y43F8C.3, Y54G2A.26, Y64G10A.7, Y67A10A.7, Y73F8A.5, Y97E10AR.1, Y9C2UA.1, zag-1, ZC581.9, zig-8, ZK265.7, ZK287.1, znf-474
